Transcription factor: Nfatc1 (nuclear factor of activated T cells, cytoplasmic, calcineurin dependent 1)
Organism: Mus musculus
Source: UniBind robust binding sites
Method: ChIP-seq peaks with a well-placed motif match, within 1000 bases of a transcription start site; from most of the collection's experiments

Genes with a site, most supported first (465):
Gm19028, Gm38173, Raph1, Rnu4atac, ENSMUSG00000107722, Prelp, Gm28501, Ptgs2, Ptgs2os, Ephx1, Gm15508, Tnfaip3, Arhgap18, Gm48053, Bicc1, Gm48276, Bltp3b, Eea1, Gm48884, Gm4065, Pes1, Lif, Gm11958, Cobl, Sgcd,
ENSMUSG00000093006, Ggnbp2, Dlx4, Igfbp4, Sec14l1, Slc66a3, Gm25408, Slc25a21, Ttc9, Snw1, Gm10432, Zfp386, Akr1c14, Gm47514, Btn1a1, Gm48623, ENSMUSG00000114522, Adamts6, Mustn1, Anxa8, Gm48917, Kctd9, Sorbs3, Gm49417, Kbtbd7,
Gm10389, Gm15941, Angpt1, ENSMUSG00000097805, ENSMUSG00000116498, Plec, Lgals1, ENSMUSG00000116946, ENSMUSG00000116793, Heg1, Ccdc80, Slc29a1, Gm25406, ENSMUSG00000117414, Arhgap12, Ctdp1, Ltbp3, A430093F15Rik, ENSMUSG00000092966, Itprip, Taf3, Gm13346, Gm14471, Itga4, Gm10801,
Gm10800, A930018P22Rik, Fmn1, ENSMUSG00000085448, Fam98b, Gm14224, Zc2hc1a, Bbs7, Hspa4l, Gm29741, Gm24382, Gm15417, S100a4, Eps8l3, ENSMUSG00000104607, 1700061I17Rik, Gm43691, Gm37041, ENSMUSG00000086233, Pnrc1, Ndufb6, Gm49891, 0610043K17Rik, Eif2b3, Macf1,
Gm13062, ENSMUSG00000106269, Rheb, Gm9899, Rbks, Babam2, Slc2a9, Plod3, Znhit1, ENSMUSG00000107387, Gm37883, Gm29591, E230016M11Rik, ENSMUSG00000107926, Rad18, 4930579D09Rik, Fbxo46, Ercc1, Fxyd5, Mical2, Ptpre, Ifitm2, Gm45717, Mrgprf, Spag11a,
Nrg1, LOC139432820, Crlf1, 1700051O22Rik, Brd7, Gabarapl2, Gm10722, Gm11168, Gm10717, Cdkn2d, ENSMUSG00000110981, Gm47204, Pou2af1, Myo9a, Senp8, BC050972, ENSMUSG00000111423, Rwdd2a, Pgm3, Gm47128, Ly96, Mir30a, Gls, Gm24788, Gm28845,
Gm28818, ENSMUSG00000093843, Daw1, Gm28199, Gpr35, Serpinb11, Gm15391, Serpinb10, Gm28189, Atp2b4, Btg2, ENSMUSG00000097113, Gm9530, Sec16b, Gm38300, Ahctf1, ENSMUSG00000073486, Itpkb, ENSMUSG00000055676, Ptpn14, Dcph1, Stxbp5, ENSMUSG00000112146, Fbxo30, ENSMUSG00000097007,
Gm37299, Gm33056, Sgk1, ENSMUSG00000112619, Gstt3, Gm20441, Tcf3, Tektip1, ENSMUSG00000110794, Gm17745, Gm48521, Atp2b1, Gm29685, Cand1, ENSMUSG00000112716, Tspan31, A730063M14Rik, Aftph, ENSMUSG00000085772, ENSMUSG00000085676, ENSMUSG00000085090, ENSMUSG00000080749, Gm12153, Mgat1, Zfp354a,
Hint1, Gm12249, Specc1, Trim16, ENSMUSG00000085532, Per1, Tnfsfm13, Tnfsf12, Polr2a, Srr, Smg6, Myo1c, ENSMUSG00000070354, Evi2a, Psmd11, Krtap1-5, Krtap2-4, Krt36, Odad4, Vps25, 4930417O22Rik, Polg2, Dnmt3aos, 5033421B08Rik, Gm48606,
Gm49327, Foxg1, Nfkbia, Gm33929, Pals1, Gm47767, Esrrb, Gm40538, Foxn3, Ifi27, Inhba, Btn2a2, ENSMUSG00000097931, ENSMUSG00000114708, ENSMUSG00000114665, ENSMUSG00000114525, Gcnt2, Tut7, ENSMUSG00000114354, Cast, Gm29502, Gm47462, Nnt, ENSMUSG00000116207, Gm21738,
ENSMUSG00000114205, Anxa11, Gm48004, Gm37257, Hnrnpc, ENSMUSG00000115270, ENSMUSG00000114446, Mir5130, Kctd12, 9330188P03Rik, Mbnl2, ENSMUSG00000088062, Gm8705, ENSMUSG00000115009, Gm49498, Ccdc166, ENSMUSG00000116413, Eif3d, Gga1, Adsl, A4galt, ENSMUSG00000089680, ENSMUSG00000095635, ENSMUSG00000090500, ENSMUSG00000116311,
Krt80, Sp1, Smug1, ENSMUSG00000089207, Gm15806, Ccdc50, Gm49636, Gsk3b, Zbtb20, Tigit, ENSMUSG00000116919, Col8a1, Gm49660, Rcan1, Tiam2, ENSMUSG00000118107, Gm17218, Rsph1, Rcan2, Lbh, ENSMUSG00000117096, Lclat1, Rasgrp3, Gm37555, Gm49985,
0610012D04Rik, ENSMUSG00000097363, Fchsd1, ENSMUSG00000086600, Gramd2b, Gm19519, Smim3, Gm26403, Gm26972, Dynap, Nfatc1, 2010003K11Rik, Gm31166, Tle4, Cd274, Ifit1bl1, Hectd2, Arhgap19, Gm23691, 4921504E06Rik, Abi1, Psd4, Nr4a2, Erich2, Erich2os,
ENSMUSG00000085439, Chrna1os, Cd82, Gm10804, Prrg4, Grem1, Gm28183, 4930517E11Rik, Anapc1, Dstn, Gm14146, Sys1, Gm17096, Slco4a1, ENSMUSG00000096391, Cp, Mir3092, Mynn, Gm43821, ENSMUSG00000106000, ENSMUSG00000103012, Gm34240, Iqgap3, Mcl1, Otud7b,
Gm42941, Gm42679, Ppm1j, Gm29151, Gm43524, Gm4861, Bcl10, Gem, ENSMUSG00000087049, ENSMUSG00000085020, Gm11266, Ifnb1, Junos, Nrdc, Inpp5b, Meaf6, Gm12932, Gjb4, Tmco4, ENSMUSG00000094359, ENSMUSG00000105864, Steap2, Gm22847, Gm43184, Ugdh,
Gm43086, Gm19619, ENSMUSG00000097877, Dipk1a, Tmem119, Gm15747, Gm42907, Snrnp35, Orai2, Tnrc18, Gm43152, Medag, Thsd7a, Gm36406, Ahcyl2, Gm43800, Akr1b8, Luc7l2, Creb5, Cpvl, ENSMUSG00000086946, Aplf, E230015B07Rik, 4930511E03Rik, Suclg2,
Uba3, Foxp1, Gm44169, Pex26, ENSMUSG00000101191, ENSMUSG00000106843, Olr1, Gm45063, Gm18690, Emp1, Gm44641, Mrps12, Sars2, Zfp940, Gm26554, Zfp260, Gm44808, Mir9-3, Gm44851, Gm45867, Capn5, Arap1, ENSMUSG00000110239, Gm44652, Nupr1,
Hsd3b7, Gm45671, ENSMUSG00000050066, Inpp5a, Tspan32os, Map2k7, Gm49320, Dctn6, Spcs3, Sap30, Palld, Gm45714, Gm18001, Ptger1, Crnde, Gm22701, ENSMUSG00000105131, Gm10715, Phxr4, Gm27240, Gm47775, Gm48391, Bcl9l, Snx33, 4930461G14Rik,
Nptn, Gm47271, ENSMUSG00000088743, Lctl, Tcf12, Cd109, Gm47499, Morf4l1, Gm1123, Gm42432, Lrrfip2, Gm31410, Ddx3x, Elf4, Huwe1
